Diphenylpyraline H1-Antihistamine Action
Homo sapiens, PathWhiz, Enrichment Map gene sets

Identifier: PW059841

Genes (8):
- GNAQ (G protein subunit alpha q)
- GNB1 (G protein subunit beta 1)
- GNG2 (G protein subunit gamma 2)
- HRH1 (histamine receptor H1)
- ITPR1 (inositol 1,4,5-trisphosphate receptor type 1)
- NFKB1 (nuclear factor kappa B subunit 1)
- PLCB1 (phospholipase C beta 1)
- PRKCB (protein kinase C beta)
